Stromal cell, Undefined, Oral Squamous Cell Carcinoma
Homo sapiens, CellMarker 2.0

Cell Ontology: CL:0000499
Papers: The utility of CD44, CD117 and CD133 in identification of cancer stem cells (CSC) in oral squamous cell carcinomas (OSCC). Romanian journal of morphology and embryology = Revue roumaine de morphologie et embryologie 2011 (PMID 22119814)
Tissue: Undefined
Condition: Oral Squamous Cell Carcinoma

Marker genes (2):
- KIT (KIT proto-oncogene, receptor tyrosine kinase): reported as CD117; experiment (PMID 22119814)
- PROM1 (prominin 1): reported as CD133; experiment (PMID 22119814)
